Organism: Homo sapiens
Source: ChEA3 tissue library, circulatory
Content: genes co-expressed with the factor in samples of this tissue

Co-expressed genes (300):
ZNF214, ACTRT3, PRH1-PRR4, GS1-124K5.12, NAT1, MSL3B, C2orf42, AC010547.9, SHLD2P3, PTGES3L-AARSD1, PLRG1, GBA1LP, RP4-614O4.11, SAXO2, APTX, SNRPCP3, DPCD, RP11-637O19.3, KRT18P37, ACSBG2, PMS2P4, RP11-366M4.11, SLC25A14, AC013264.1, AADAT,
TRIM60P14, SDF2, AC006116.27, ERICH6, MDGA2, C12orf56, DBIL5P, RP11-744K17.8, NDUFAF4P2, DCAF13P3, PDSS2, PKD1L3, CTD-2666L21.1, RAB41, THAP9, RP11-144O23.8, ADGRF3, RP11-697N18.3, RP11-201K10.3, TBC1D26, POLR3F, CTD-2161E19.1, OSCP1, MAGOH3P, KRT18P7,
NECTIN4, GRM5, DENND10P1, DUX4L37, RP11-1018J11.1, TSNAX-DISC1, ACP1, THEM5, AC009263.2, NLRP13, ACTG1P20, HMGN2P6, RP11-766H1.1, COX6A1P3, RP11-809H16.3, OXT, CELA3A, EEF1E1P1, RP11-812E19.5, RP11-552J9.9, GLULP6, AKAP17BP, OR4F5, DSG4, SEPTIN14P1,
RP11-429P7.1, MED28P8, OR4F4, SPAG11A, TMPRSS15, RP11-170L3.7, SDAD1P3, OR11K2P, RP11-321L2.3, AP000593.5, ARL2BPP6, SEPTIN14P24, AP000275.64, AC011998.2, FDPSP3, RP11-142C4.4, OR4F17, RP11-486M3.2, RP11-84C10.1, OR5AZ1P, RP11-359P18.1, SORCS3, RBISP1, RP11-51L5.3, RP11-560B16.5,
ABCD1P2, THAP12P5, PAICSP3, CTC-523E23.10, XXBAC-BPGBPG24O18.1, DNAJA1P1, SLC22A16, RP11-463D19.2, SLC6A2, HMGB1P26, RP3-455H14.1, RPF2P1, HNRNPDLP2, GLRA2, RPL23AP29, AC073465.1, IGHV3-16, OSTCP6, HMGN2P19, NPM1P28, HMGB1P42, SLC2A9, TPTE, DUTP1, CH17-39B16.1,
MTND2P31, SUMO2P20, RP11-136I13.1, RNASEH1P2, HTATSF1P2, ZNF410, CYP51A1P1, TSPAN1, CTB-1144G6.5, RP11-23J9.7, SEPTIN7P4, UBA52P3, HNRNPA1P73, RP11-156F23.2, HMGB1P48, AC092573.2, RP11-198M15.1, AD000091.3, SDAD1P2, EIF4EP5, ILK, ATP6V0E1P2, C4orf50, RP11-686D22.7, RPS7P13,
C14orf39, USP8P1, AP1B1P1, ZNF565, RP11-1084J3.1, MED15P7, TAF1A, SLC25A5P4, SEPTIN7P5, TPTE2, DCAF13P1, CTD-3131K8.1, ERHP1, RP11-760D2.13, ZNF691, GAPDHP76, RPL23AP85, RP11-90E9.1, DADB-127H9.10, RP5-837M10.1, ZP2, TRMT61B, RP11-1166P10.6, RP11-522B15.6, LILRP1,
UBE2NP1, AP000654.5, ORC5, CTD-3145H4.1, RP11-77G22.2, TUBAP4, RARS1, HAUS1P2, RP1-309K20.6, RPS3AP32, RP13-228J13.5, RP11-400K9.2, SPCS2P3, GPR75-ASB3, RP11-56B16.2, RPL5P33, RBMS2P1, NANOGNB, RP11-573G6.2, SNX32, RPS26P6, TPI1P2, RP11-213G2.5, POU5F1P5, RMDN2,
GLRX3P2, ZFP69B, RPL21P71, RP11-42O15.2, CLCN3P1, RP11-1012A1.4, ATP5MGP3, RPL18AP7, RPL13AP17, RPLP0P7, AC108039.1, PSMD12P1, ATP8A2P3, GNG5B, RNF14, GEMIN8, RP11-83M16.3, RP11-665C16.1, RP11-449L13.2, RP11-697N18.2, CLDN22, CTC-512J14.5, SOHLH2, RP11-651P23.2, GPX6,
RP4-764D2.1, GRAMD4P7, RP11-101E3.5, VPS26AP1, GJD4, FAM86JP, RP11-500M8.6, RP11-417L14.1, SUMO1P4, RPS3AP14, RPS7P5, RP11-384C12.1, AC064850.4, GAPDHP32, RPL26P30, GLRXP3, RP11-1021N1.1, SLC66A1LP, AF196972.4, OSTCP2, RP11-477G18.2, RP11-62J1.3, RP13-926M18.1, RP11-448N11.2, RANP1,
ST13P21, RP11-421N8.1, RP11-1221G12.2, CTC-454I21.3, ALDOAP1, CNOT7P1, SNX6P1, VDAC1P11, RPS23P10, ZNF816-ZNF321P, AD000671.6, SYF2P2, PSMD8P1, RP11-379B18.1, UBA3, NPM1P45, RP11-333A23.1, RP11-407P15.1, RPL36P16, GAPDHP31, RP11-114F3.2, CFAP57, PRIMPOL, SLC25A5P5, RP11-382N13.3,
KRT18P28, RP11-254G11.1, CD46P1, RWDD2A, RRM2P3, ANG, CLIC1P1, STMN1P1, RP11-477G18.1, TPT1P14, PSAT1P1, ZNF45, SKIC8, ST13P12, RP11-456J20.1, PHKA1P1, RPL21P110, C16orf82, RPL13AP23, CTA-313A17.3, TAGLN2P1, TRIM32, RPL12P25, RP3-406A7.3, TRUB1

Transcription factor: ZNF547 (zinc finger protein 547)
